SNAI2 (snail family transcriptional repressor 2)
Homo sapiens, ChEA3 tissue library, heart

Content: genes co-expressed with the factor in samples of this tissue

Co-expressed genes (300):
NEK6, CNP, RAB31, SERP1, TMEM229A, ALG2, FKBP7, COL5A1, NPC2, GGACT, SRP72, SSR1, ARL4D, MPZL1, TSEN34, PTGR1, VCF1, C6orf120, CCDC71L, TMEM243, TBL2, GPX8, CNIH1, PPP3CA, MESD,
IFT52, TP53RK, COL6A1, KDELR2, YIPF2, GLB1L, FAM114A1, APC2, BASP1, NLGN4Y, DYNLT4, CLMP, ALG1, TMEM79, CRTAP, ADAMTS2, LENG9, COL5A2, STK17B, PWP1, GCC1, EIF2S2, THG1L, POLR3H, CYFIP1,
DENND10, SMIM14, COL6A2, NUMBL, SEZ6L2, NAT1, ALG5, ARHGEF35, FN1, TFPI2, BLOC1S4, DZIP1, PTRHD1, TXN, TMCO1, RGS10, BUB3, EVC, ATG12, SPART, EIF2AK1, PGRMC2, COL3A1, TM9SF2, GDF5,
PRRC1, B3GNT9, KHDRBS3, SDF2, SLC35H1, LAMB1, CMTM7, RAB8A, RNF39, PGM3, RP11-561B11.2, CLEC11A, SEC61B, PRR5L, ZCCHC9, LRRC75A, DKK1, TBC1D16, TMEM39A, EPSTI1, SPATS2L, FRG1CP, OSTC, WIPF2, G6PD,
PPIA, NSA2, CCNG2, DIMT1, TSPAN5, POGLUT2, LCMT2, GATC, ARFIP1, ZMAT3, RGS20, FRG1DP, FBLN2, KIRREL1, CD248, AP4M1, RPL41, RPL37, TIMP1, VANGL1, LRP11, ANO7, NUDT5, LRRC8D, JAGN1,
CFAP300, GCNT1, NABP1, EEF1AKMT1, RPL22L1, SLC25A17, CHST2, NECTIN4, SNRPB2, MXRA8, SVEP1, CAMLG, BACE1, IKBIP, UBA52, LMAN1, MINPP1, SEC61G, SOWAHC, AGBL5, TXNDC17, SNX2, SKP2, EMILIN1, GPC6,
ORMDL2, ATP6AP2, RPL22, COL6A3, SMCO3, GCLM, RPS14, NNMT, MEA1, RAE1, ATG7, SLC2A10, RPL31, GXYLT2, RPS26, FKBP14, RPS27L, GID8, FZD2, SLC6A15, SLC24A1, UFM1, CCDC174, DYNC1I2, LDLRAD3,
ELOVL4, GNAQ, ZBED2, SYNC, RPP40, STT3A, TMSB10, SAMD14, PIGM, ETHE1, CETN2, GNL1, TMEM183A, LRRC17, RP4-583P15.15, PSMD5, TSHZ3, RPS19, ZNF469, VASN, S100A10, RPS27A, DCTD, SLC12A8, CNNM2,
GOLT1B, OPN3, TULP3, SUMO2, CPD, IFT57, HIF1A, RIN1, CTBS, VPS4B, SUFU, HNRNPF, LAMC1, TCEAL9, FBXO17, RPL34, DLX3, PROSER2, BRF2, TFAP2A, APOBEC3C, TLCD3A, DRC11, LTB4R2, CPZ,
IL1R1, AMMECR1, RPL36A, TBCA, CATSPERH, DERL2, ERP29, PDLIM4, ATMIN, PPIL4, ARF6, FBXO4, TMA16, NQO1, BZW1, AHCYL1, B3GALT6, TWIST2, FOXP3, CHMP5, RPS23, ISLR, TMEM98, TRAM2, S1PR5,
RPL35A, TNIP3, GTF2H5, NUFIP1, POLR3D, CFAP210, LEPROT, RAB1A, TRIM38, GPR156, TTC8, CST4, SYCE1L, P2RY11, RPL36, CUL4B, EEF1AKMT3, RBM15B, CNIH4, EGFL6, PFDN4, PRSS23, PAPSS1, NUDCD2, KLHL9,
RPS28, TRIM59, TNFRSF21, CDC42EP5, SOAT1, YWHAB, MTDH, TRMT112, RABEPK, GGCX, EME1, ZBED11, LAMP1, ZNF771, GS1-393G12.13, PDCD2, CLUL1, BLOC1S2, RIPK2, SLC19A1, XXYLT1, PLD4, GAS1, ASPHD2, ZNF503
